Organism: Mus musculus
Source: Enrichr library MGI Mammalian Phenotype Level 4 2024
Set type: genes associated with a phenotype
Resource: http://www.informatics.jax.org/

Genes (183):
Rxfp2, Agbl4, Morc3, Tet2, Mmp11, Plce1, Kcnk13, Pdlim7, Trappc9, Fut4, Zfpm1, Rubcn, Apbb1ip, Atp5mk, Arhgef1, Jak2, Fbxl19, Cstb, Il2rg, Lbr, Sun1, Dido1, Scg5, Btrc, Zfp36,
Smad3, Zbtb46, Clptm1, Stau2, Fzd9, Ociad1, Nfkbia, Cd19, Ahnak, Kcne1, Pdgfc, Bmal1, Cd22, Ctsa, Itgb2, Ptpn6, Npm1, Lepr, Aire, Lyn, Mims2, Kmt2a, Prkdc, Rnase6, Sh3tc1,
Rnf149, Clpp, Rps9, Tusc2, Setd5, Lpin3, Ifng, Gfi1, Slc35c1, Stim1, Rnf169, Pik3cg, Pld4, Ppp2r5c, Bbs5, Bach2, Tmem248, Ciz1, Thbs1, Snrnp200, Mfap2, Sox21, Gpr68, Cxcl1, Herc1,
Pole4, Tspan33, Cd74, Brpf1, Hycc1, Tmem256, Gatad2b, Apobec1, Gsdmc, Cog6, Kcng3, Rnaseh2a, Gnai2, Diaph1, Sell, Slc6a6, Rnf10, Spta1, Mtch2, Foxp3, Nlrc3, Ppp2r2b, Nosip, Crabp1, Mefv,
Sh2b3, Srpk3, Sgpl1, Plau, Twsg1, Jak3, Wac, Cib1, Fzd1, Dip2c, Septin2, Asah1, Itgal, Slc13a3, Stat1, Epas1, Mmp9, Setx, Icam1, Was, Tnip1, Tent5a, Mpz, Abcb4, Usp22,
Epx, Pik3c2a, Cpxm1, Cabp1, Dpp4, Il18bp, Cybb, Sh3bp2, Slc15a3, Rft1, Bmp7, Bscl2, Lef1, Abcg1, Ryk, B3gnt6, Esr2, Cxcr2, Hexb, Il4ra, Flt3, Inpp5d, Capza1, Cops7a, Bcl6b,
Cdh10, Cxcr4, Raf1, Pax5, Asxl1, Txnl1, Tgfb1, Spns2, Fes, Cacna2d1, Mir122, Id1, Lrrtm1, Nlrp3, Lcn2, Vcam1, Runx1, Mpo, Pi4ka, Thop1, Ankfy1, Slc28a3, Col17a1, Nsg1, Gimap6,
Gmds, Gabarapl2, Tcim, Bdkrb1, Itgb3, Tbk1, Bcl2l11, Nexmif

Gene set: Increased Monocyte Cell Number MP:0000220
